Cancer cell, Ovary, Serous Ovarian Cancer
Homo sapiens, CellMarker 2.0

Cell Ontology: CL:0001064
Papers: High-grade serous tubo-ovarian cancer refined with single-cell RNA sequencing: specific cell subtypes influence survival and determine molecular subtype classification. Genome medicine 2021 (PMID 34238352)
Tissue: Ovary
Condition: Serous Ovarian Cancer

Marker genes (4):
- CD24 (CD24 molecule): experiment (PMID 34238352)
- EPCAM (epithelial cell adhesion molecule): experiment (PMID 34238352)
- KRT18 (keratin 18): experiment (PMID 34238352)
- PAX8 (paired box 8): experiment (PMID 34238352)
